EED (embryonic ectoderm development)
Homo sapiens, RegNetwork

Targets (18):
- AEBP2 (AE binding protein 2)
- ANXA5 (annexin A5)
- CPEB1 (cytoplasmic polyadenylation element binding protein 1)
- DNMT1 (DNA methyltransferase 1)
- DNMT3A (DNA methyltransferase 3 alpha)
- DNMT3B (DNA methyltransferase 3 beta)
- EED (embryonic ectoderm development)
- EZH1 (enhancer of zeste 1 polycomb repressive complex 2 subunit)
- EZH2 (enhancer of zeste 2 polycomb repressive complex 2 subunit)
- HDAC1 (histone deacetylase 1)
- HDAC2 (histone deacetylase 2)
- HDAC3 (histone deacetylase 3)
- ITGA4 (integrin subunit alpha 4)
- ITGAE (integrin subunit alpha E)
- ITGB7 (integrin subunit beta 7)
- PPP1R8 (protein phosphatase 1 regulatory subunit 8)
- TGS1 (trimethylguanosine synthase 1)
- YY1 (YY1 transcription factor)
